Structure: branchiostegal ray
Species: Danio rerio
Database: Alliance of Genome Resources curated wild-type expression
Description: Dermal bone that is a bilaterally paired and flattened element that supports the branchiostegal membrane. Three dermal branchiostegal rays form in the branchiostegal membrane ventral to the ceratohyal cartilage. The most posterior ray, branchiostegal 3, ossifies first (3.4 mm NL), and the most anterior ray, branchiostegal 1, ossifies last (5.5 mm NL). The most posterior two branchiostegals (2 and 3) insert externally on the ceratohyal; their anterodorsal tips are thickened triangles, and the rays are expanded. The bifurcated tip of the acinaciform anteriormost ray lies at the ventral margin of the ceratohyal.
Identifier: ZFA:0000476
Synonyms: branchiostegal rays
Parent terms: is a dermal bone; part of dermatocranium; part of ventral hyoid arch
Child terms with annotated genes: branchiostegal ray 1 (2); branchiostegal ray 3 (16); branchiostegal ray 2 (6)
Aspect: zebrafish anatomy

Genes expressed here (9):
- panx3 (pannexin 3): (Larval:Day 4, RNA in situ) PMID:26183770
- col1a2 (collagen, type I, alpha 2): (Larval:Day 4, RNA in situ) PMID:26404503
- runx2a (RUNX family transcription factor 2a): (Larval:Protruding-mouth, RNA in situ) PMID:30424580; (Larval:Day 4, RNA in situ) PMID:30643696
- spp1 (secreted phosphoprotein 1): (Larval:Day 5, RNA in situ) PMID:24402279
- runx2b (RUNX family transcription factor 2b): (Hatching:Pec-fin, RNA in situ) PMID:24040141; (Larval:Day 4, RNA in situ) PMID:30643696
- bmper (BMP binding endothelial regulator): (Larval:Day 4, RNA in situ) PMID:18654627
- sp7 (Sp7 transcription factor): (Larval:Protruding-mouth, RNA in situ) PMID:22761277; (Larval:Day 5, RNA in situ) PMID:27789622; 3 more
- col10a1a (collagen, type X, alpha 1a): (Larval:Day 5, RNA in situ) PMID:23852131; (Larval:Day 5, RNA in situ) PMID:20226781; 5 more
- bmp3 (bone morphogenetic protein 3): (Hatching:Long-pec, RNA in situ) PMID:25328556

Further genes annotated to more specific terms (10):
dlx1a dlx2a dlx2b dlx3b dlx4a dlx4b dlx5a dlx6a sparc tcf7
